# ubiquitin protein ligase activity

Organism: Caenorhabditis elegans
Source: Gene Ontology annotations
Aspect: molecular function
Evidence codes: EXP inferred from experiment; IBA biological aspect of ancestor; IDA direct assay; IEA electronic annotation; ISS sequence or structural similarity; NAS non-traceable author statement; TAS traceable author statement

Catalysis of the transfer of ubiquitin to a substrate protein via the reaction X-ubiquitin + S = X + S-ubiquitin, where X is either an E2 or E3 enzyme, the X-ubiquitin linkage is a thioester bond, and the S-ubiquitin linkage is an amide bond: an isopeptide bond between the C-terminal glycine of ubiquitin and the epsilon-amino group of lysine residues in the substrate or, in the linear extension of ubiquitin chains, a peptide bond the between the C-terminal glycine and N-terminal methionine of ubiquitin residues.

Genes annotated directly (19):
- apc-10 (Anaphase-promoting complex subunit 10): contributes to, IBA
- brc-1 (Breast cancer type 1 susceptibility protein homolog;RING-type E3 ubiquitin transferase BRCA1): enables, IDA PMID:16628214; IDA (has input dgk-3) PMID:33593852; IEA
- brd-1 (BRCA1-associated RING domain protein 1): enables, IDA PMID:16628214; IEA; IBA
- C14B1.3 (F-box domain-containing protein): contributes to, IBA
- ebax-1 (SWIM-type domain-containing protein): enables, TAS
- etc-1 (E3 ubiquitin-protein ligase etc-1): enables, IDA (has input ify-1; has input cyb-1) PMID:23578927; IEA; IBA
- marc-3 (E3 ubiquitin-protein ligase marc-3): enables, EXP PMID:38278786; IEA
- pdr-1 (E3 ubiquitin-protein ligase parkin;RBR-type E3 ubiquitin transferase;Ubiquitin-like domain-containing protein): enables, IDA PMID:16204351; IDA (has input ced-10) PMID:24625979; IEA; IBA
- prp-19 (Pre-mRNA-processing factor 19): enables, IEA; ISS
- prx-10 (Peroxisome biogenesis factor 10;Tryptophan--tRNA ligase, mitochondrial): enables, IEA; ISS
- rle-1 (Regulation of longevity by E3 ubiquitin-protein ligase): enables, NAS PMID:17276341; NAS PMID:24448648; IEA; IBA
- rnf-113 (putative E3 ubiquitin-protein ligase rnf113): enables, IEA; ISS
- rnf-121 (E3 ubiquitin ligase rnf-121): enables, IDA (part of PERK-mediated unfolded protein response; has input pat-3) PMID:20357004; IEA; IBA
- rnf-5 (E3 ubiquitin ligase rnf-5;RING finger protein 5;RING-type E3 ubiquitin transferase): enables, IDA PMID:12861019; IDA (has input unc-95) PMID:20385102; IEA; IBA
- rpm-1 (E3 ubiquitin-protein ligase rpm-1): enables, IDA (has input dlk-1) PMID:15707898; IEA; ISS; IBA
- trim-21 (E3 ubiquitin-protein ligase trim-21): enables, EXP PMID:35929733; IEA
- ufd-2 (Ubiquitin conjugation factor E4 ufd-2): enables, EXP PMID:15294159; EXP PMID:27669035; EXP PMID:29396393; IEA
- wwp-1 (E3 ubiquitin-protein ligase wwp-1): enables, EXP PMID:19553937; IEA; IBA
- Y48G1C.12 (Anaphase-promoting complex subunit 10): contributes to, IBA

Genes annotated directly: enables, IEA; IBA (32):
- peli-1 (Protein pellino)
- rbpl-1 (E3 ubiquitin-protein ligase RBBP6)
- Y53G8AR.5 (RING-type domain-containing protein)
- Y49F6B.9 (RBR-type E3 ubiquitin transferase)
- eel-1 (HECT-type E3 ubiquitin transferase)
- F10G7.10 (E3 ubiquitin-protein ligase)
- oxi-1 (Ubiquitin-protein ligase E3B)
- C17H11.6 (RBR-type E3 ubiquitin transferase)
- F10D7.5 (NHR domain-containing protein;RING-type E3 ubiquitin transferase)
- Y92H12A.2 (E3 ubiquitin-protein ligase;HECT-type E3 ubiquitin transferase)
- par-2 (RING-type domain-containing protein)
- ari-1.2 (RBR-type E3 ubiquitin transferase)
- F56D2.2 (RBR-type E3 ubiquitin transferase)
- ari-1.4 (Ariadne domain-containing protein;RBR-type E3 ubiquitin transferase)
- F56D2.5 (RBR-type E3 ubiquitin transferase)
- siah-1 (E3 ubiquitin-protein ligase siah-1)
- ZC13.1 (RING-type domain-containing protein)
- Y71F9AL.10 (E3 ubiquitin-protein ligase ZNRF1)
- R05G6.4 (Nitric oxide synthase-interacting protein homolog)
- H05L14.2 (RING-type E3 ubiquitin transferase)
- marc-6 (RING-type E3 ubiquitin transferase)
- apc-11 (Anaphase-promoting complex subunit 11)
- ubr-4 (UBR-type domain-containing protein)
- C34F6.7 (uncharacterized protein)
- sel-11 (E3 ubiquitin-protein ligase hrd-1)
- sli-1 (E3 ubiquitin-protein ligase CBL)
- ubr-1 (E3 ubiquitin-protein ligase ubr-1)
- Y71H2AM.3 (E3 ubiquitin-protein ligase E3D)
- ari-1.3 (RBR-type E3 ubiquitin transferase)
- mgrn-1 (RING-type E3 ubiquitin transferase)
- znf-598 (RING-type E3 ubiquitin transferase)
- rbx-2 (RING-box protein 2)

Genes annotated directly: enables, IEA (14):
- C02B8.6 (putative RING finger protein C02B8.6)
- madd-2 (E3 ubiquitin-protein ligase TRIM9)
- C10E2.2 (F-box domain-containing protein)
- C26B9.6 (RING-type domain-containing protein)
- gid-2 (RING-Gid-type domain-containing protein)
- prx-2 (RING-type E3 ubiquitin transferase (cysteine targeting))
- arc-1 (E3 ubiquitin-protein ligase arc-1)
- Y38F1A.2 (E3 ubiquitin-protein ligase RNF170)
- rnf-126 (RING-type E3 ubiquitin transferase)
- C55A6.1 (E3 ubiquitin-protein ligase)
- T02C1.2 (RING-type E3 ubiquitin transferase)
- ntl-4 (CCR4-NOT transcription complex subunit 4)
- Y105E8A.14 (E3 ubiquitin-protein ligase)
- T22C1.1 (UBR-type domain-containing protein)

Genes annotated directly: enables, IEA; ISS; IBA (13):
ari-1.1 ari-2 brap-2 cyn-4 hecd-1 hecw-1 kcmf-1 lep-2 rfp-1 rnf-145 spat-3 trul-1 Y54E10A.11

Genes annotated directly: enables, IBA (32):
- C36B1.9 (RING-type domain-containing protein)
- marc-4 (RING-CH-type domain-containing protein)
- mib-1 (RING-type domain-containing protein)
- T05A12.4 (RING-type domain-containing protein)
- plr-1 (putative E3 ubiquitin-protein ligase plr-1)
- rnf-1 (RING-type domain-containing protein)
- toe-4 (RING-type domain-containing protein)
- H10E21.5 (RING-type domain-containing protein)
- C18B12.4 (RING-type domain-containing protein)
- T01G5.7 (RING-type domain-containing protein)
- T20F5.7 (RING-type domain-containing protein)
- C01G6.4 (RING-type domain-containing protein)
- ZK993.5 (RING-type domain-containing protein)
- C45G7.4 (RING-type domain-containing protein)
- hrdl-1 (E3 ubiquitin-protein ligase hrd-like protein 1)
- tag-314 (RING-type domain-containing protein)
- nhl-2 (B box-type domain-containing protein)
- F40G9.17 (26S proteasome non-ATPase regulatory subunit 10)
- nhl-1 (RING finger protein nhl-1;RING-type domain-containing protein)
- nhl-3 (B box-type domain-containing protein;RING-type domain-containing protein;Tripartite motif-containing protein 2)
- glo-4 (X-linked retinitis pigmentosa GTPase regulator homolog)
- marc-5 (RING-CH-type domain-containing protein)
- pqn-87 (MATH domain-containing protein)
- herc-1 (HECT domain-containing protein;HECT-type E3 ubiquitin transferase)
- C06A5.8 (RING-type domain-containing protein)
- Y57A10A.31 (RING-type domain-containing protein)
- T20F5.6 (RING-type domain-containing protein)
- grif-1 (RING-type domain-containing protein)
- din-1 (Daf-12-interacting protein 1)
- rbx-1 (RING-box protein 1)
- ZK993.2 (C2H2-type domain-containing protein;RING-type domain-containing protein)
- tam-1 (RING-type domain-containing protein)

Complexes and other annotated entities (2):
- SCF-rpm-1 ubiquitin ligase complex: enables, NAS PMID:15208641
- brc-1/brd-1 E3 ubiquitin ligase complex: enables, IDA PMID:16628214

Further genes annotated to more specific terms (2):
mig-32, ubr-5

Identifier: GO:0061630
Synonyms: protein ubiquitination activity; ubiquitin ligase activity
Parent terms: is a ubiquitin-protein transferase activity; is a ubiquitin-like protein ligase activity
Child terms with annotated genes: ubiquitin-ubiquitin ligase activity (2); histone ubiquitin ligase activity (2)
